Organism: Homo sapiens
Source: Harmonizome dataset DisGeNET Gene-Disease Associations
Set type: disease
Association: gene-disease associations curated from genetic association studies
Measurement: genetic association by data aggregation from genome-wide association and other genetic association studies

Genes (42):
EPHB2 ZHX2 CD34 MAP2K1 GFAP MOGS MAP2K2 CDKN2B TENM1 CDKN2A MAP3K14 MAP2K7 QKI PRKACG AKT1 SMARCB1 MGMT EGFR IDH1 BRAF POLD1 TLK1 CXCL8 ATRX H3-3B
CDK16 CILK1 TENM3 FANCA KRAS MAPK1 CDK15 RAF1 POLE TSC1 MDM2 TP53 TERT PVR H3-3A IDH2 PBK

Gene set: Childhood Pleomorphic Xanthoastrocytoma
Link: https://www.disgenet.org/browser/0/1/0/C3899645
